Organism: Mus musculus
Source: singleCellBase
Tissue: Epiblast stem cells

Markers, PMID 30118958 (3):
- Lhx1 (LIM homeobox protein 1)
- Lhx5 (LIM homeobox protein 5)
- Nkx6-1 (NK6 homeobox 1)

Cell type: Neural cells, Epiblast stem cells
Subtypes: Neural lineages
Papers: A single cell transcriptional portrait of embryoid body differentiation and comparison to progenitors of the developing embryo
